Organism: Homo sapiens
Source: Harmonizome dataset HPO Gene-Disease Associations
Set type: phenotype
Association: gene-phenotype associations by mapping disease genes to disease phenotypes
Measurement: association by data aggregation

Genes (1275):
A2ML1, AAAS, AARS2, AASS, ABAT, ABCA12, ABCA3, ABCA4, ABCB11, ABCB6, ABCB7, ABCC8, ABCC9, ABCD3, ABCD4, ACACA, ACADS, ACAN, ACO2, ACP5, ACSF3, ACTA1, ACTB, ACTG1, ADA,
ADAMTS10, ADAMTS17, ADAMTS2, ADAMTSL2, ADAMTSL4, ADAT3, ADK, ADNP, ADSL, AGA, AGGF1, AGK, AGL, AGPAT2, AGPS, AHCY, AHDC1, AIMP1, AIP, AK2, AKR1D1, AKT1, AKT2, ALAD, ALDH18A1,
ALDH3A2, ALDOA, ALDOB, ALG1, ALG3, ALMS1, ALOX12B, ALOXE3, ALPL, ALX4, AMACR, AMER1, ANK1, ANKH, ANKRD11, ANOS1, ANTXR1, ANTXR2, AP1S1, AP1S2, AP4B1, AP4E1, AP4S1, APOE, AQP2,
AR, ARFGEF2, ARG1, ARID1A, ARID1B, ARL2BP, ARL6, ARMC5, ARSB, ARSL, ARVCF, ARX, ASAH1, ASCL1, ASL, ASNS, ASPM, ASS1, ASXL1, ATM, ATP6V0A2, ATP6V0A4, ATP7A, ATP8A2, ATP8B1,
ATPAF2, ATR, ATRIP, ATRX, AUH, AVP, AVPR2, B3GALT6, B3GAT3, B3GLCT, B4GALT7, BAAT, BANF1, BAZ1B, BBIP1, BBS1, BBS10, BBS12, BBS2, BBS4, BBS5, BBS7, BBS9, BCAP31, BCKDHA,
BCKDHB, BCL2, BCL6, BCOR, BCR, BCS1L, BDNF, BEST1, BIRC3, BLK, BLM, BMP1, BMP15, BMP2, BMP4, BMPER, BMPR1A, BMPR1B, BPNT2, BRAF, BRCA1, BRCA2, BRIP1, BSCL2, BSND,
BTK, BUB1, BUB1B, BUB3, C4A, CA12, CA2, CA4, CA8, CANT1, CASK, CASP8, CASR, CAV1, CAVIN1, CBS, CC2D2A, CCBE1, CCDC22, CCDC8, CCN6, CCND1, CCNQ, CD3D, CD3G,
CD79A, CD96, CDAN1, CDC6, CDH3, CDHR1, CDIN1, CDKL5, CDKN1C, CDSN, CDT1, CEP126, CEP152, CEP164, CEP290, CEP57, CEP63, CERKL, CERS3, CFAP418, CFTR, CHD7, CHL1, CHRNA1, CHRNA7,
CHRND, CHRNG, CHST3, CIITA, CITED2, CLCN5, CLCN7, CLCNKA, CLCNKB, CLDN16, CLIP2, CLMP, CLP1, CLPP, CLRN1, CNGA1, CNGB1, CNTN1, CNTN4, COA5, COG1, COG4, COG6, COL10A1, COL11A1,
COL11A2, COL12A1, COL1A1, COL1A2, COL27A1, COL2A1, COL3A1, COL5A1, COL5A2, COL6A1, COL6A2, COL6A3, COL7A1, COL9A1, COL9A2, COL9A3, COLEC11, COMP, COMT, COX10, COX14, COX15, COX20, COX4I2, COX6B1,
COX7B, CPAP, CPLANE1, CPS1, CRB1, CRBN, CREBBP, CRKL, CRTAP, CRX, CTC1, CTCF, CTDP1, CTLA4, CTNND2, CTNS, CTSA, CTSH, CTSK, CUL4B, CUL7, CYB5R3, CYP11B1, CYP11B2, CYP19A1,
CYP21A2, CYP24A1, CYP27B1, CYP2R1, CYP4F22, CYP7B1, DBT, DCHS1, DCLRE1C, DCTN1, DCX, DDHD2, DDOST, DDR2, DDX11, DGUOK, DHCR24, DHCR7, DHDDS, DHODH, DIS3L2, DKC1, DLL3, DLX5, DNA2,
DNAJC19, DNM1L, DNM2, DNMT3B, DOK7, DOLK, DPM1, DPP6, DPYD, DPYS, DSG1, DSP, DST, DUOX2, DUOXA2, DUSP6, DYM, DYNC2H1, DYNC2I1, DYNC2I2, DYRK1A, DYRK1B, EARS2, EBP, ECE1,
EDN3, EDNRB, EFEMP2, EFNB1, EFTUD2, EHHADH, EHMT1, EIF2AK3, EIF4A3, ELAC2, ELANE, ELN, ELOVL4, ELP1, EMG1, ENPP1, EPCAM, EPG5, EPHX1, ERCC1, ERCC2, ERCC3, ERCC4, ERCC5, ERCC6,
ERCC8, ESCO2, ETHE1, EVC, EVC2, EWSR1, EXOSC3, EXT1, EXT2, EYA1, EYS, EZH2, F5, FAH, FAM111A, FAM111B, FAM161A, FAM20A, FAM20C, FANCA, FANCB, FANCC, FANCD2, FANCE, FANCF,
FANCG, FANCI, FANCL, FANCM, FARS2, FASTKD2, FAT4, FBN1, FBN2, FBXL4, FERMT1, FEZF1, FGD1, FGF17, FGF23, FGF3, FGF8, FGFR1, FGFR2, FGFR3, FH, FIG4, FKBP10, FLII, FLNA,
FLNB, FLRT3, FLVCR2, FMR1, FOXE1, FOXG1, FOXP1, FOXRED1, FSCN2, FSHR, FTCD, FTO, FUCA1, G6PC1, G6PC3, GABRD, GALC, GALE, GALNS, GALT, GATA1, GATA2, GATA4, GATA5, GATA6,
GATM, GBA1, GBE1, GCDH, GCK, GCM2, GDF1, GDF5, GDNF, GFM1, GH1, GHR, GHRHR, GHSR, GJA5, GJB2, GJB3, GJB4, GJB6, GK, GLA, GLB1, GLE1, GLI2, GLI3,
GLIS3, GLYCTK, GMPPA, GNAQ, GNAS, GNAS-AS1, GNPAT, GNPTAB, GNPTG, GNRH1, GNS, GORAB, GP1BB, GPC3, GPC4, GPC6, GPD1, GPIHBP1, GPX4, GRIA3, GRM1, GSC, GTF2H5, GTF2I, GTF2IRD1,
GUCA1B, GUCY2D, GUSB, H19, H6PD, HADH, HADHA, HADHB, HARS2, HBA1, HBA2, HCCS, HCFC1, HCRT, HDAC4, HDAC6, HDAC8, HES7, HESX1, HGD, HGSNAT, HHAT, HIRA, HLA-B, HLA-DPB1,
HLA-DQB1, HLA-DRB1, HLCS, HMBS, HMGA2, HMGB3, HMOX1, HNF1B, HOXD13, HPD, HPGD, HPRT1, HRAS, HS6ST1, HSD11B1, HSD11B2, HSD17B4, HSD3B7, HSPG2, HYAL1, HYLS1, IBA57, IDH1, IDH2, IDH3B,
IDS, IDUA, IFIH1, IFITM5, IFT122, IFT140, IFT172, IFT27, IFT43, IFT80, IGBP1, IGF1, IGF1R, IGF2, IGHM, IGHMBP2, IHH, IKBKB, IKBKG, IL10, IL12B, IL12RB2, IL17RD, IL21, IL21R,
IL23R, IL2RG, IMPDH1, IMPG2, INPP5E, INPPL1, INS, INSR, INVS, IQCB1, IRF8, IYD, JAG1, JAGN1, JAK2, JAK3, JPH3, KANSL1, KAT6B, KCNAB2, KCNJ1, KCNJ10, KCNJ11, KCNJ2, KCNQ1OT1,
KDM5C, KDM6A, KIF11, KIF1A, KIF22, KIF2A, KIF5C, KIF7, KIFBP, KISS1R, KIZ, KLF1, KLHL7, KLLN, KMT2A, KMT2D, KRAS, KRT1, KRT10, KRT14, KRT5, L1CAM, LAMA3, LAMB3, LAMC2,
LAMTOR2, LARGE1, LARS2, LBR, LCK, LEMD3, LEP, LEPR, LETM1, LFNG, LHCGR, LHX1, LHX3, LHX4, LIAS, LIFR, LIG4, LIMK1, LINS1, LIPA, LIPN, LMBR1, LMBRD1, LMNA, LMX1B,
LPIN2, LRAT, LRBA, LRP4, LRP5, LRPPRC, LRRFIP2, LTBP2, LTBP3, LTC4S, LYRM4, LZTFL1, MAFB, MAGEL2, MAK, MALT1, MAN1B1, MAN2B1, MAP2K1, MAP2K2, MAPK1, MASP1, MATN3, MBD5, MBTPS2,
MC2R, MC4R, MCCC1, MCEE, MCM4, MCPH1, MECP2, MED12, MED17, MEFV, MEGF10, MEGF8, MEIS2, MERTK, MESP2, MGAT2, MGP, MIR17HG, MKKS, MKS1, MLH1, MLH3, MLX, MLYCD, MMAA,
MMAB, MMACHC, MMP13, MMP14, MMP2, MMP9, MMUT, MNX1, MOCS1, MOCS2, MOG, MPI, MPL, MPLKIP, MPST, MPV17, MRPL3, MRPS16, MRPS22, MSH2, MSH6, MT-ATP8, MT-CO1, MT-CO2, MT-CO3,
MT-ND1, MT-ND4, MT-ND5, MT-ND6, MT-TF, MT-TH, MT-TK, MT-TL1, MT-TP, MT-TQ, MT-TS1, MT-TS2, MT-TW, MTFMT, MTM1, MTO1, MTR, MTRFR, MTRR, MVK, MYH3, MYH8, MYO5B, NAA10, NAGS,
NALCN, NBAS, NBN, NDE1, NDN, NDP, NDUFA1, NDUFA10, NDUFA11, NDUFA12, NDUFA2, NDUFA9, NDUFAF1, NDUFAF2, NDUFAF3, NDUFAF4, NDUFAF5, NDUFAF6, NDUFB3, NDUFB9, NDUFS1, NDUFS2, NDUFS3, NDUFS4, NDUFS6,
NDUFS7, NDUFS8, NDUFV1, NDUFV2, NEB, NEK2, NELFA, NEU1, NEUROG3, NEXMIF, NF1, NFIX, NFU1, NHP2, NIN, NIPAL4, NIPBL, NKX2-1, NKX2-5, NKX3-2, NLRP3, NME1, NNT, NOD2, NODAL,
NOG, NOP10, NOTCH2, NPHP1, NPHP3, NPHP4, NPHS1, NPR2, NR0B1, NR0B2, NR2E3, NR3C2, NR4A2, NR5A1, NRAS, NRL, NRTN, NSD1, NSD2, NSDHL, NSMF, NSUN2, NTNG1, NTRK2, NUBPL,
NUP62, OBSL1, OCLN, OCRL, OFD1, OGDH, ORAI1, ORC1, ORC4, ORC6, OTC, OTX2, P2RY11, P3H1, PAFAH1B1, PALB2, PAPSS2, PAX1, PAX6, PAX8, PCARE, PCCA, PCCB, PCNT, PCSK1,
PCYT1A, PDE11A, PDE4D, PDE6A, PDE6B, PDE6D, PDE6G, PDE8B, PDGFB, PDGFRB, PDHA1, PDSS1, PDX1, PET100, PEX1, PEX10, PEX11B, PEX12, PEX13, PEX14, PEX16, PEX19, PEX2, PEX26, PEX3,
PEX5, PEX6, PEX7, PGAP3, PGM1, PHC1, PHEX, PHF6, PHGDH, PHKA2, PHKB, PHKG2, PHOX2B, PIEZO2, PIGA, PIGL, PIGO, PIGT, PIK3CA, PIK3R1, PKLR, PLA2G6, PLEC, PLOD1, PLOD2,
PLOD3, PLP1, PMM2, PMS1, PMS2, PNP, PNPLA1, PNPLA2, PNPLA6, PNPO, PNPT1, POC1A, POF1B, POLE, POLG, POLG2, POMC, POR, PORCN, POU1F1, POU6F2, PPARG, PPIB, PQBP1, PRCD,
PRDM16, PRF1, PRKACA, PRKAR1A, PRNP, PROK2, PROKR2, PROM1, PROP1, PRPF3, PRPF31, PRPF4, PRPF6, PRPF8, PRPH2, PRPS1, PRSS1, PRTN3, PSAT1, PSMB8, PSMC3IP, PSPH, PTCH1, PTDSS1, PTEN,
PTF1A, PTH1R, PTHLH, PTPN11, PTPN22, PTPN3, PTS, PUF60, PUS1, PYCR1, PYGL, RAB18, RAB23, RAB33B, RAB3GAP1, RAB3GAP2, RAB40AL, RAD21, RAD50, RAD51C, RAF1, RAG1, RAG2, RAI1, RAPSN,
RARB, RARS2, RASA1, RB1, RBBP8, RBCK1, RBM10, RBM28, RBM8A, RBP3, RDH12, RECQL4, RET, RFC2, RFX5, RFX6, RFXANK, RFXAP, RGR, RHBDF2, RHO, RIN2, RIPK4, RIT1, RLBP1,
RMRP, RNASEH2A, RNF168, RNF216, RNU4ATAC, ROGDI, ROM1, ROR2, RP1, RP2, RP9, RPE65, RPGR, RPGRIP1L, RPL11, RPL15, RPL26, RPL35A, RPL5, RPS10, RPS17, RPS19, RPS24, RPS26, RPS29,
RPS6KA3, RPS7, RRM2B, RSPH4A, RSPH9, RTEL1, RTTN, RUNX2, SAG, SALL1, SALL4, SAR1B, SARS2, SATB2, SBDS, SC5D, SCARF2, SCN4A, SCNN1A, SCNN1B, SCNN1G, SDCCAG8, SDHA, SDHAF1, SDHB,
SDHC, SDHD, SEC23A, SELENON, SEMA3A, SEMA3E, SEMA4A, SEMA5A, SEPTIN9, SERAC1, SERPINH1, SETBP1, SF3B4, SFTPB, SFTPC, SFXN4, SGSH, SH2B1, SHANK3, SHH, SHOC2, SHOX, SHROOM4, SIL1, SIM1,
SIX6, SKI, SKIC2, SKIC3, SLC10A2, SLC12A1, SLC17A5, SLC19A2, SLC20A2, SLC22A5, SLC25A13, SLC25A15, SLC25A4, SLC26A2, SLC26A3, SLC26A4, SLC29A3, SLC2A2, SLC34A1, SLC34A3, SLC35C1, SLC35D1, SLC37A4, SLC39A13, SLC39A4,
SLC46A1, SLC4A1, SLC4A4, SLC52A2, SLC52A3, SLC5A1, SLC5A5, SLC6A19, SLC6A8, SLC7A14, SLC7A7, SLC9A6, SLCO5A1, SLX4, SMAD4, SMARCA2, SMARCA4, SMARCAL1, SMARCB1, SMARCE1, SMC1A, SMC3, SMOC1, SMPD1, SMS,
SNAP29, SNCA, SNRNP200, SNRPN, SNX10, SOS1, SOST, SOX10, SOX11, SOX2, SOX3, SOX9, SP7, SPART, SPATA7, SPG11, SPINK5, SPR, SPRY4, SRCAP, SRY, ST3GAL5, STAC3, STAMBP, STAT3,
STAT4, STAT5B, STEAP3, STIM1, STING1, STRA6, STS, STT3A, STT3B, STUB1, STX16, SUCLA2, SUCLG1, SULF1, SUMF1, SURF1, TACO1, TACR3, TAFAZZIN, TAT, TBC1D20, TBCE, TBL2, TBX1, TBX15,
TBX2, TBX22, TBX3, TBX4, TBX6, TCIRG1, TCN2, TCTN3, TECPR2, TERC, TERT, TET2, TFAP2A, TG, TGFB1, TGFB2, TGFB3, TGFBR1, TGFBR2, TGM1, THPO, THRA, THRB, TINF2, TJP2,
TLR4, TMCO1, TMEM165, TMEM216, TMEM237, TMEM67, TMEM70, TMPRSS15, TNFRSF11B, TNFSF4, TNNI2, TNNT3, TOPORS, TP63, TPM2, TPM3, TPO, TRAC, TRAPPC11, TRAPPC2, TRAPPC9, TRH, TRIM32, TRIM37, TRIP11,
TRMT10A, TRPS1, TRPV4, TSFM, TSHB, TSHR, TSPYL1, TTC21B, TTC7A, TTC8, TTI2, TUB, TUBB4A, TUBGCP6, TULP1, TWIST1, TYMP, UBE2A, UBE3A, UBE3B, UBR1, UFD1, UMPS, UPF3B, UQCC2,
UROC1, UROS, USB1, USH2A, USP9X, VDR, VIPAS39, VLDLR, VPS13A, VPS13B, VPS33B, VPS45, VPS53, VSX1, VTI1A, WASHC4, WASHC5, WDPCP, WDR11, WDR19, WDR35, WDR81, WFS1, WNT1, WNT5A,
WNT7A, WRAP53, WRN, WT1, WWOX, XYLT1, YARS2, YWHAE, ZAP70, ZBTB16, ZBTB18, ZBTB20, ZBTB24, ZC4H2, ZDHHC15, ZDHHC9, ZEB2, ZFP57, ZFPM2, ZMPSTE24, ZNF335, ZNF365, ZNF469, ZNF513, ZNF592

Set: growth abnormality
Link: http://compbio.charite.de/hpoweb/showterm?id=HP:0001507
